Organism: Mus musculus
Source: miEAA, miRTarBase mature

microRNAs (18):
mmu-let-7f-5p, mmu-let-7c-5p, mmu-miR-98-5p, mmu-let-7d-5p, mmu-let-7b-5p, mmu-miR-202-3p, mmu-let-7i-5p, mmu-miR-151-3p, mmu-miR-1a-3p, mmu-let-7g-5p, mmu-miR-1961, mmu-miR-5116, mmu-miR-677-5p, mmu-let-7a-5p, mmu-miR-378b, mmu-miR-206-3p, mmu-miR-463-3p, mmu-let-7e-5p

microRNA set: Mup17
